# PMC6416318-41467 2019 8976 MOESM5 ESM.xlsx-DE MS GM Vs CON GM down-Unnamed 0

Organism: Homo sapiens
Source: Enrichr library Rummagene signatures
Set type: gene sets mined from supplementary tables of open-access papers
Resource: https://rummagene.com/

Labelled down (44):
SLC47A2, HYDIN, RADX, CAVIN2, RUMY2, ZNF704, MYH14, WDR3, RUMY1, MRC1, PPP1R36, CHST6, RUMY4, USP43, CTNNAL1, ANLN, TSPAN6, FAM227A, HMMR, CHRNA1, TM7SF2, KCNJ16, RGS9, DNAH9, PPL,
GALNT2, CCDC78, FRMPD2B, CFAP126, AIMP2, PGS1, PYGM, ZNF471, ABCB4, FRMPD2, FAIM2, ZNF281, RUMY3, SLC47A1, RBM15B, PTX3, CHST5, FBXO2, ESR1

Study: PMC6416318
